Organism: Homo sapiens
Source: Harmonizome dataset GO Cellular Component Annotations 2025
Set type: cellular component
Association: gene-cellular component associations from curated gene annotations
Measurement: association by literature curation

Genes (9):
- ALG5 (ALG5 dolichyl-phosphate beta-glucosyltransferase)
- MACO1 (macoilin 1)
- NHLRC1 (NHL repeat containing E3 ubiquitin protein ligase 1)
- RPL27 (ribosomal protein L27)
- RPS26 (ribosomal protein S26)
- RPS28 (ribosomal protein S28)
- RPS29 (ribosomal protein S29)
- UBA1 (ubiquitin like modifier activating enzyme 1)
- ZC3H12A (zinc finger CCCH-type containing 12A)

Gene set: rough endoplasmic reticulum membrane
The lipid bilayer surrounding the rough endoplasmic reticulum. (Gene Ontology, GO_0030867)
Link: http://amigo.geneontology.org/amigo/term/GO:0030867
